positive regulation of lateral attachment of mitotic spindle microtubules to kinetochore
Rattus norvegicus, Gene Ontology annotations

Any process that activates or increases the frequency, rate or extent of lateral attachment of mitotic spindle microtubules to kinetochore.

Identifier: GO:1905116
Synonyms: up regulation of lateral attachment of mitotic spindle microtubules to kinetochore; up-regulation of lateral attachment of mitotic spindle microtubules to kinetochore; upregulation of lateral attachment of mitotic spindle microtubules to kinetochore
Parent terms: is a positive regulation of attachment of mitotic spindle microtubules to kinetochore; is a regulation of lateral attachment of mitotic spindle microtubules to kinetochore
Regulates: positively regulates lateral attachment of mitotic spindle microtubules to kinetochore
Aspect: biological process
Evidence codes: IEA electronic annotation; ISO sequence orthology

Genes annotated directly (1):
- Aurkb (aurora kinase B): involved in, IEA; ISO
